Disease: Facioscapulohumeral dystrophy
Species: Homo sapiens
Database: Orphanet rare diseases and associated genes
Description: A rare neuromuscular disease characterized by progressive muscle weakness with focal involvement of the facial, shoulder and limb muscles.
Identifier: ORPHA:269
Parent terms: is a Progressive muscular dystrophy

Associated genes (5):
- FRG1 (FSHD region gene 1): candidate gene tested, (not yet assessed) PMID:23300487 PMID:23525014 PMID:23720823
- DUX4 (double homeobox 4): candidate gene tested, (not yet assessed)
- DNMT3B (DNA methyltransferase 3 beta): modifying germline mutation, PMID:27153398
- DUX4L1 (double homeobox 4 like 1 (pseudogene)): candidate gene tested, (not yet assessed)
- SMCHD1 (structural maintenance of chromosomes flexible hinge domain containing 1): disease-causing germline mutation(s), PMID:23143600 PMID:24128691 | modifying germline mutation, PMID:24075187
